Relations of Homo sapiens DGKQ in curated interaction databases, through Pathway Commons

DGKQ interacts with EHD1 (BioGRID) [PMID 22939629]; EHD4 (BioGRID) [PMID 22939629]; EIF4H (BioGRID) [PMID 22939629]; EMILIN1 (BioGRID) [PMID 33961781]; EZR (BioGRID) [PMID 22939629]; HAVCR2 (IntAct/BioGRID) [PMID 28514442, 33961781]; KDM5B (BioGRID) [PMID 19336002]; KYAT1 (BioGRID) [PMID 22939629]; NBPF19 (BioGRID) [PMID 32296183]; NOTCH2NLA (BioGRID) [PMID 32296183]; NOTCH2NLC (IntAct) [PMID 32296183]; PSMD14 (BioGRID) [PMID 30745168]; RHOA (BioGRID/HPRD) [PMID 10066731]; SF3B3 (BioGRID) [PMID 33961781]; SHMT2 (BioGRID) [PMID 22658674]; TOP3B (BioGRID) [PMID 35748872]; TOR1A (IntAct/BioGRID) [PMID 30021884].